SKF 81297
Homo sapiens, Probes & Drugs

Targets (16):
- FFP: biochemical pActivity 4.3
- DRD5 (dopamine receptor D5): cellular pActivity 8.85
- KDM4E (lysine demethylase 4E): biochemical pActivity 4.9
- GALR3 (galanin receptor 3): cellular pActivity 5.42
- HTR2A (5-hydroxytryptamine receptor 2A): biochemical pActivity 6.0
- POLB (DNA polymerase beta): biochemical pActivity 4.9
- GFER (growth factor, augmenter of liver regeneration): biochemical pActivity 5.42
- FTL (ferritin light chain): biochemical pActivity 4.55
- PMP22 (peripheral myelin protein 22): biochemical pActivity 4.42
- DRD2 (dopamine receptor D2): biochemical pActivity 5.8
- TAAR1 (trace amine associated receptor 1): cellular pActivity 5.18
- MTOR (mechanistic target of rapamycin kinase): cellular pActivity 4.58
- MAPK1 (mitogen-activated protein kinase 1): biochemical pActivity 4.4
- ADRA2C (adrenoceptor alpha 2C): biochemical pActivity 6.29
- BLM (BLM RecQ like helicase): biochemical pActivity 4.25
- DRD1 (dopamine receptor D1): agonist; biochemical pActivity 8.15; cellular pActivity 6.44
